# lipoid nephrosis

Organism: Rattus norvegicus
Source: Rat Genome Database disease ontology annotations
Evidence codes: IEP expression pattern; IMP mutant phenotype; ISO sequence orthology

A kidney disease with no or minimal histological glomerular changes on light microscopy and with no immune deposits. It is characterized by lipid accumulation in the epithelial cells of KIDNEY TUBULES and in the URINE. Patients usually show NEPHROTIC SYNDROME indicating the presence of PROTEINURIA with accompanying EDEMA.

Genes annotated directly (6):
- Cdkn1a (cyclin-dependent kinase inhibitor 1A): treatment, IEP PMID:24119646
- Nr3c1 (nuclear receptor subfamily 3, group C, member 1): disease progression, ISO PMID:17890747
- Il13 (interleukin 13): IMP PMID:17429054
- Stat6 (signal transducer and activator of transcription 6): ISO PMID:19011907 | severity, ISO PMID:12900808
- Lgals1 (galectin 1): IEP PMID:19079321
- Il17a (interleukin 17A): IEP PMID:22772331

Shown not to apply (1):
- Stat6 : no association, ISO PMID:15687724

Identifier: DOID:10966
Synonyms: Glomerulopathies, Minimal Change; Idiopathic Minimal Change Nephrotic Syndrome; Lipoid Nephroses; Minimal Change Disease; Minimal Change Diseases; Minimal Change Glomerulonephritides
Parent terms: is a nephrotic syndrome; is a nephrosis; is a glomerulonephritis
